leukocyte activation involved in immune response
Rattus norvegicus, Gene Ontology annotations

A change in morphology and behavior of a leukocyte resulting from exposure to a specific antigen, mitogen, cytokine, cellular ligand, or soluble factor, leading to the initiation or perpetuation of an immune response.

Identifier: GO:0002366
Parent terms: is a cell activation involved in immune response; is a leukocyte activation
Child terms with annotated genes: myeloid cell activation involved in immune response (64); basophil activation involved in immune response (3); macrophage activation involved in immune response (21); lymphocyte activation involved in immune response (139)
Aspect: biological process
Evidence codes: IEA electronic annotation; ISO sequence orthology; ISS sequence or structural similarity

Genes annotated directly (4):
- Clec7a (C-type lectin domain containing 7A): involved in, ISO
- Il2 (interleukin 2): involved in, IEA; ISO
- Rab44 (RAB44, member RAS oncogene family): involved in, IEA
- Syk (spleen associated tyrosine kinase): involved in, ISS; ISO

Further genes annotated to more specific terms (190):
Sanbr, Irf4, Nmi, Snap23, Ifna4, Tyrobp, Ly9, Ada, Nbn, Exosc3, Tbx21, Tnf, Cmtm7, Tnfsf18, Lef1, Sbno2, Abl1, Clec4e, Ifnb1, Slc18a2, Plxna1, LOC120103159, Tmem98, Il6, Nr4a3,
Msh2, Batf, Lig4, Cd40lg, Entpd7, Il12b, Vamp7, Ifna4l1, Clec4d, Lgals8, Spn, Sucnr1, Stat3, Psen2, Clnk, Swap70, Sema6d, Ptk2b, Tp53, Lgals1, Ccl3, Dysf, Cd74, Fgl2, Itfg2,
Ifna5, Xrcc4, Irf8, Nkx2-3, Nkg7, Notch2, Rasgrp1, Ifne, Lyn, Slc11a1, Enpp1, Ccr6, Dnase1, Mlh1, Gata3, Cd300a, Jmjd1c, Ifnk, Havcr2, Slamf1, Rab27a, Il21, Enpp3, Dll1, Rag2,
Il10, Mrgprx2, Itm2a, Btk, Men1, Il6r, Cx3cr1, Cd19, Milr1, Dock10, Relb, Tsc1, Kctd9, Otud5, Gpr15lg, Trex1, Taok3, Stxbp3, Pycard, Mfng, Cdh17, Slamf6, Lfng, Rora, St3gal1,
Trem2, Fcer1g, Il33, Rorc, Stat6, Ercc1, Irf9, Stxbp2, Cdr2, Eomes, Phf14, Pcyt1a, Hspd1, Kit, Pi4k2a, Adam10, Cd86, Ung, Gapt, Kmt2a, Hmgb1, Sema4a, Unc13d, Prkce, Adora3,
Pou2af1, Cracr2a, Coro1a, F2rl1, Myo1f, Mdk, Myd88, Chga, Dnase1l3, Slfn2, Myb, Lcp1, Ticam1, Kars1, LOC120103158, Bcl3, Exosc6, Psen1, Gkn2, Grn, Exo1, Anxa3, Spi1, Msh6, Aicda,
Mtor, Fcgr3a, Scn11a, Lbp, Cd244l1, Dock2, Itgal, Muc19, C10h17orf99, Cbl, Gnaq, Stx11, Cd180, Stat4, Vamp2, Gpr183, Il18r1, Scnn1b, Pla2g3, Stat1, Rnf8, Grp, Plcl2, Ifna1, Ifi35,
Ifng, Apbb1ip, Vamp8, Gnai1, Eif2ak4, Plcg2, Rnf168, Nfkbiz, Rps6, Il4, Icam1, Tlr4, Ywhaz, Fcer1a, Dock11
